# Selegiline

Organism: Homo sapiens
Source: Enrichr library MAGMA Drugs and Diseases
Set type: genes mapped to variants associated with a trait
Resource: https://github.com/nybell/drugsets/tree/main/DATA/GENESETS

Genes (9):
- CYP2C9 (cytochrome P450 family 2 subfamily C member 9)
- CYP3A4 (cytochrome P450 family 3 subfamily A member 4)
- CYP2C19 (cytochrome P450 family 2 subfamily C member 19)
- TACR1 (tachykinin receptor 1)
- CYP2D6 (cytochrome P450 family 2 subfamily D member 6 (gene/pseudogene))
- SLC22A1 (solute carrier family 22 member 1)
- MAOA (monoamine oxidase A)
- CYP2B6 (cytochrome P450 family 2 subfamily B member 6)
- MAOB (monoamine oxidase B)
